Organism: Homo sapiens
Source: Enrichr library UK Biobank GWAS v1
Set type: genes mapped to variants associated with a trait
Resource: https://www.ukbiobank.ac.uk/tag/gwas/

Genes (180):
ZKSCAN1 C1QTNF12 HPS5 AREG ZC3H11D USP35 OVOL1 BNC2 PDSS2 TMEM38B ZSCAN21 RBBP5 ATP1B3 TSPAN10 SOS2 KRT31 MAF LINC02898 NCOA6 ZBTB38 ZNF184 ARL15 PRND SHH INHBA
TNXB SLAIN1 NEGR1 RGS1 TFAP2C TCF12 ITGB3 SLC12A9 PDZRN3 RAB5IF ALX4 SOX2 PAX1 CBFA2T3 MKLN1 CDC42BPA PIEZO1 MARK3 TBCD NRBP1 PRDM7 KIF3B HERC2 SNX16 CATSPERB
AKAP12 ATXN7L1 ZNF831 BNC1 PPP6R3 RGS3 ZAN BCAT1 SSR2 SGK1 TPCN2 TMCC2 TYR MROH8 UQCC1 ENO1 ZNF750 PXDN GAB2 TET2 TRIM49C EDN3 RCAN3 SLC49A4 RFPL4B
PEBP4 FGF5 DPEP1 RYBP NR6A1 SOX6 TACC1 FRAS1 ATP2B1 CCHCR1 GIPC2 CCND2 ACSF3 CIROZ ASIP IRF4 KREMEN1 OCA2 JAZF1 IL16 SYTL3 RAD51B AHNAK LHX2 NR3C2
LRRIQ1 BCAS1 ZMIZ1 MITF FZD1 DLX4 FREM2 PAX3 GABRG3 TWIST2 GOLGA8M SOX5 PDE6G LRP1 CCND1 PPFIBP2 CDKAL1 MGAT4C CBFA2T2 SUN5 SLC45A2 CCNY DEF8 SIK1 SP6
HLA-DOB NOL4L NAALAD2 SIPA1 TRPS1 ALDH3B2 DOCK8-AS1 SLC5A12 TMEM163 ADGRV1 RSPO2 AQP11 SKAP1 NUDC FLII MYRF WIF1 COMT HOXC13 TMTC3 MRPL39 TGDS CLIC5 BCAR3 CDKN2B
GRM5 JADE2 CREB5 RERE EPHA4 AKAP1 CFAP299 POC1B SLC24A4 TPX2 KRT5 ZNF469 CCER1 RPL34 ARHGAP24 KITLG TCF23 CNBD2 SLC6A15 HHIP THNSL2 ANKRD11 EFCAB13 FOXE1 TYRP1
RASSF9 FOSL2 ZFPM1 ERRFI1 BANP

Gene list: Dark brown hair 1747 4
